# DACINOSTAT

Organism: Homo sapiens
Source: DGIdb

Targets (11):
- HDAC1 (histone deacetylase 1): inhibitor; GuideToPharmacology, TALC, TTD
- HDAC10 (histone deacetylase 10): inhibitor; TALC
- HDAC2 (histone deacetylase 2): inhibitor; GuideToPharmacology, TALC
- HDAC3 (histone deacetylase 3): inhibitor; GuideToPharmacology, TALC
- HDAC4 (histone deacetylase 4): inhibitor; DTC, GuideToPharmacology, TALC
- HDAC5 (histone deacetylase 5): inhibitor; GuideToPharmacology, TALC
- HDAC6 (histone deacetylase 6): inhibitor; GuideToPharmacology, TALC
- HDAC7 (histone deacetylase 7): inhibitor; GuideToPharmacology, TALC
- HDAC8 (histone deacetylase 8): inhibitor; GuideToPharmacology, TALC
- HDAC9 (histone deacetylase 9): inhibitor; GuideToPharmacology, TALC, TTD
- KMT2A (lysine methyltransferase 2A): JAX-CKB
